Organism: Arabidopsis thaliana
Source: Gene Ontology annotations
Aspect: biological process
Evidence codes: IMP mutant phenotype

Genes annotated directly (1):
- UVH1 (Restriction endonuclease, type II-like superfamily protein): involved in, IMP PMID:10758502

GO term: pyrimidine dimer repair by nucleotide-excision repair
The repair of UV-induced T-T, C-T, and C-C dimers by the recognition and removal of the damaged DNA strand from the DNA helix as an oligonucleotide. The small gap left in the DNA helix is filled in by the sequential action of DNA polymerase and DNA ligase.
Identifier: GO:0000720
Parent terms: is a nucleotide-excision repair; is a pyrimidine dimer repair
